Organism: Mus musculus
Source: Gene Ontology annotations
Aspect: biological process
Evidence codes: IBA biological aspect of ancestor; IDA direct assay; IEA electronic annotation; IMP mutant phenotype; ISO sequence orthology

Genes annotated directly (5):
- Trpm8 (transient receptor potential cation channel, subfamily M, member 8): acts upstream of or within, IDA PMID:12654248; IMP PMID:17481391; IMP PMID:17481392; IMP PMID:17538622 | involved in, IBA
- Adra2a (adrenergic receptor, alpha 2a): involved in, ISO; IEA
- Trpa1 (transient receptor potential cation channel, subfamily A, member 1): acts upstream of or within, IDA PMID:12654248 | involved in, IBA
- Cpeb3 (cytoplasmic polyadenylation element binding protein 3): involved in, IMP PMID:26915043
- Trpv1 (transient receptor potential cation channel, subfamily V, member 1): acts upstream of or within, ISO

Further genes annotated to more specific terms (6):
Rho, Grm5, Wdr47, Ngf, Grik2, Opn4

GO term: thermoception
The series of events required for an organism to receive a temperature stimulus, convert it to a molecular signal, and recognize and characterize the signal. Thermoception in larger animals is mainly done in the skin; mammals have at least two types of sensor, for detecting heat (temperatures above body temperature) and cold (temperatures below body temperature).
Identifier: GO:0050955
Synonyms: thermoreception
Parent terms: is a sensory perception of temperature stimulus
Child terms with annotated genes: detection of temperature stimulus involved in thermoception (5); sensory perception of cold stimulus (1); sensory perception of hot stimulus (3)
